# regulation of NADP metabolic process

Organism: Homo sapiens
Source: miEAA, miRPathDB GO Biological process mature

microRNAs (1):
hsa-miR-34a-5p
